microRNA set: UBE2E2
Species: Homo sapiens
Database: miEAA, NPInter mature

microRNAs (75):
- hsa-miR-548p
- hsa-miR-133a-3p
- hsa-miR-548d-3p
- hsa-miR-1257
- hsa-miR-608
- hsa-miR-520d-3p
- hsa-miR-1231
- hsa-miR-644a
- hsa-miR-551b-3p
- hsa-miR-1909-3p
- hsa-miR-302d-3p
- hsa-miR-381-3p
- hsa-miR-2113
- hsa-miR-302e
- hsa-miR-520f-3p
- hsa-miR-369-3p
- hsa-miR-302c-3p
- hsa-miR-300
- hsa-miR-4280
- hsa-miR-545-3p
- hsa-miR-493-3p
- hsa-miR-640
- hsa-miR-548i
- hsa-miR-297
- hsa-miR-374b-3p
- hsa-miR-374c-5p
- hsa-miR-214-3p
- hsa-miR-548k
- hsa-miR-548w
- hsa-miR-3187-3p
- hsa-miR-656-3p
- hsa-miR-655-3p
- hsa-miR-186-3p
- hsa-miR-520e-3p
- hsa-miR-125b-2-3p
- hsa-miR-520a-3p
- hsa-miR-616-3p
- hsa-miR-1207-3p
- hsa-miR-595
- hsa-miR-627-5p
- hsa-miR-374a-3p
- hsa-miR-3138
- hsa-miR-512-3p
- hsa-miR-548b-3p
- hsa-miR-520b-3p
- hsa-miR-548h-5p
- hsa-miR-302b-3p
- hsa-miR-548c-3p
- hsa-miR-548t-5p
- hsa-miR-892a
- hsa-miR-1304-5p
- hsa-miR-133b
- hsa-miR-373-3p
- hsa-miR-149-3p
- hsa-miR-3120-3p
- hsa-miR-645
- hsa-miR-302a-3p
- hsa-miR-372-3p
- hsa-miR-217-5p
- hsa-miR-552-3p
- hsa-miR-4291
- hsa-miR-33b-3p
- hsa-miR-548j-5p
- hsa-miR-636
- hsa-miR-1279
- hsa-miR-761
- hsa-miR-9-3p
- hsa-miR-147a
- hsa-miR-559
- hsa-miR-218-1-3p
- hsa-miR-518e-3p
- hsa-miR-1269a
- hsa-miR-548a-5p
- hsa-miR-4325
- hsa-miR-520c-3p
